# Nfe2

Organism: Mus musculus
Source: miEAA, TransmiR Transcription factors precursor

microRNAs (11):
mmu-mir-101c mmu-mir-1956 mmu-mir-3083b mmu-mir-324 mmu-mir-5627 mmu-mir-6360 mmu-mir-6391 mmu-mir-664 mmu-mir-6933 mmu-mir-760 mmu-mir-761
